Gene list: TG(22:2(13Z,16Z)/18:4(6Z,9Z,12Z,15Z)/20:5(5Z,8Z,11Z,14Z,17Z))
Species: Homo sapiens
Database: Harmonizome dataset HMDB Metabolites of Enzymes
Link: http://www.hmdb.ca/metabolites/HMDB54587
Set type: metabolite
Association: protein-metabolite associations by manual literature curation
Measurement: association by literature curation

Genes (34):
- APOA1 (apolipoprotein A1)
- APOA4 (apolipoprotein A4)
- APOA5 (apolipoprotein A5)
- APOB (apolipoprotein B)
- APOC3 (apolipoprotein C3)
- APOE (apolipoprotein E)
- CD36 (CD36 molecule (CD36 blood group))
- CEL (carboxyl ester lipase)
- CES1 (carboxylesterase 1)
- CETP (cholesteryl ester transfer protein)
- CPT1A (carnitine palmitoyltransferase 1A)
- CPT1B (carnitine palmitoyltransferase 1B)
- CPT2 (carnitine palmitoyltransferase 2)
- DGAT1 (diacylglycerol O-acyltransferase 1)
- DGAT2 (diacylglycerol O-acyltransferase 2)
- LIPA (lipase A, lysosomal acid type)
- LIPC (lipase C, hepatic type)
- LIPE (lipase E, hormone sensitive type)
- LIPF (lipase F, gastric type)
- LIPG (lipase G, endothelial type)
- LPL (lipoprotein lipase)
- MGLL (monoglyceride lipase)
- MOGAT1 (monoacylglycerol O-acyltransferase 1)
- MOGAT2 (monoacylglycerol O-acyltransferase 2)
- MOGAT3 (monoacylglycerol O-acyltransferase 3)
- MTTP (microsomal triglyceride transfer protein)
- P4HB (prolyl 4-hydroxylase subunit beta)
- PLB1 (phospholipase B1)
- PNLIP (pancreatic lipase)
- PNLIPRP1 (pancreatic lipase related protein 1)
- PNLIPRP2 (pancreatic lipase related protein 2 (gene/pseudogene))
- PNPLA3 (patatin like domain 3, 1-acylglycerol-3-phosphate O-acyltransferase)
- PNPLA4 (patatin like domain 4, phospholipase and triacylglycerol lipase)
- SLC27A1 (solute carrier family 27 member 1)
